Gene set: SLC27A2
Species: Homo sapiens
Database: Enrichr library BioPlex 2017
Set type: proteins that physically interact with the named protein or belong to its complex
Resource: http://bioplex.hms.harvard.edu/

Genes (22):
- ARMC6 (armadillo repeat containing 6)
- ATP6V0D1 (ATPase H+ transporting V0 subunit d1)
- BCL2L2 (BCL2 like 2)
- BZW2 (basic leucine zipper and W2 domains 2)
- CNPPD1 (cyclin Pas1/PHO80 domain containing 1)
- EIF2B2 (eukaryotic translation initiation factor 2B subunit beta)
- EXOC8 (exocyst complex component 8)
- FAM177A1 (family with sequence similarity 177 member A1)
- GSDME (gasdermin E)
- HAUS7 (HAUS augmin like complex subunit 7)
- HEATR1 (HEAT repeat containing 1)
- LPCAT1 (lysophosphatidylcholine acyltransferase 1)
- MIGA2 (mitoguardin 2)
- MINDY2 (MINDY lysine 48 deubiquitinase 2)
- MRPL34 (mitochondrial ribosomal protein L34)
- PNPLA3 (patatin like domain 3, 1-acylglycerol-3-phosphate O-acyltransferase)
- PPP6R2 (protein phosphatase 6 regulatory subunit 2)
- PRKCSH (PRKCSH beta subunit of glucosidase II)
- RANBP6 (RAN binding protein 6)
- ROPN1 (rhophilin associated tail protein 1)
- SCGB2A2 (secretoglobin family 2A member 2)
- UNC45A (unc-45 myosin chaperone A)
